Set: hsa-miR-4666-5p
Species: Homo sapiens
Database: Harmonizome dataset TargetScan Predicted Nonconserved microRNA Targets
Link: http://www.targetscan.org/cgi-bin/targetscan/vert_70/targetscan.cgi?mirg=hsa-miR-4666-5p
Set type: microRNA
Association: target gene-microRNA associations predicted using nonconserved miRNA seed sequences
Measurement: association by computational motif search

Genes (443):
FILIP1 RASEF FGD5 ANAPC10 CD8A ARHGAP11A CLIP1 QPCT GOLGA6L1 UBR5 ZBTB11 AFMID C1orf174 SGIP1 DHX35 EIF4A3 NUP62CL CLCN4 FBXO5 FAM216A FASLG GAB1 ANKRD26 PTF1A ANKRD22
FOXRED1 PSD3 SERPINE1 NF1 TMEM38B EML5 IFRD1 PCMTD1 NEK2 TTN PRG4 UGT8 WRN MRPL18 EXOSC7 LYSMD3 BBOX1 GNB5 PTH CFAP69 CERT1 EEF1AKMT2 GOLGA6L6 WASF1 GARIN2
C1orf116 RAPGEF1 ATP1B3 PPP1R1C BZW1 CXCL10 XRCC5 DOP1A PDK4 G2E3 OSTM1 CHML MCPH1 XPNPEP3 CHORDC1 TMEM185B ZGRF1 PER3 ZNF560 FAM47E THAP5 CCPG1 CCDC121 KLHL7 KIAA0586
KTN1 PRCP SLC10A4 TDRD6 LCP2 OXNAD1 ATP1B4 RGS13 ABRACL TMEM25 IL12A BUD13 HTATIP2 LGSN PRDM6 CHRNA3 SMU1 ECRG4 SLC17A1 CDH23 PGR COPA PSMD10 RSPH4A CREB5
TAP2 FAM149A ITGAV FAM170A NCEH1 STARD3NL POGZ MMRN1 ZCCHC2 SRRM1 SLFN5 SHC3 FH HDAC8 NAP1L1 CYS1 F2RL1 AP1S2 DHX40 SAYSD1 LRRC15 WASL LEPROT ECSCR ABCC9
CYB561D1 ZNF595 SACM1L HMMR KNTC1 FAAH2 DNAJB4 FAM204A MAP7 PDHX NCAPG2 SIDT1 RIF1 DYDC2 PPIL1 GTF2B TPMT PCDH15 ZNF136 GTF2E1 PXMP4 PDP1 TTLL11 HMGCS1 RANBP2
RAB21 IPO11 EMC2 DHX29 BNIP3L ZMAT3 APOOL AFDN KCTD10 RNPC3 DNAAF19 TSLIG3A VPS50 CAMK1D SLC25A17 LUZP2 ZYG11A SLC30A9 ABCA5 CLSTN1 ZFP64 ZNF420 DMGDH RFX3 EPGN
SLC16A1 GSTCD NPM1 DCSTAMP SKP1 ADK SRP9 DIAPH3 CLDN12 TXNDC17 SLC13A1 ABHD13 ZNF569 TSPAN2 IGSF10 CCDC117 SPOPL MASP1 KYNU N4BP2 PLK4 FHOD3 SYPL1 DYNC1LI1 SULF2
KATNA1 IQGAP2 ARHGEF17 WDR45B SYT10 NEXMIF MID1 SLC30A5 FRMPD4 MEOX1 RBM7 IFT57 PPHLN1 ESM1 RERG NUP133 CDK1 RBMY1F DSC3 RBMY1J CEP126 ZNF284 SCGB1D4 BATF2 TGM2
C6orf58 ZNF780B PRRG1 RGS20 SLC25A53 KCNMA1 RSL1D1 OMD CORIN ELAVL2 DDAH1 NTM FRMD6 PDLIM3 ZC3H12A CCNYL1 CACYBP ZNF222 HELLS TUBE1 CETN2 PMPCB CASS4 PDXK ADAMTSL3
ZNF189 SYNCRIP SLC16A4 SAXO6 TSLP ETV3 ZNF670 GLYATL1 RNF146 PLGLB1 CHMP2B PLGLB2 SH3TC2 KCNAB1 IDS TET2 NTRK2 ZNF92 SPAG9 NRK PTPN12 SRD5A2 RMDN2 CCDC148 TMC5
CD55 FUBP3 BDH2 PPM1B CLU NANP VWA8 WIPF1 CEP162 CD1A NUP42 GAS1 CCSER2 CCN1 FCRL1 NLGN1 CFAP300 DDX46 RASSF2 LIFR CRYGN SLC4A1 DENR LPAR6 NPHS1
CXorf38 BICD1 ELOVL7 ACTR3B LRRC2 ADAMTS1 C1orf52 GDA DTHD1 ABCA9 FAABTP GOLGA4 SPTSSB CXCL6 IRS1 PLPP1 NDE1 IRX2 PTPN22 CXADR ERAP2 CNGB3 GPRIN3 APOD EIF1AX
DIRAS2 MS4A7 CCDC138 JAK1 SS18L2 STK10 MAGEA9B HPGDS OCEL1 GLUD1 MAGEA9 HSF2 MREG CYTH3 FBLN2 PSG7 PIP4P2 ADGRF1 SERPINB13 KIAA0513 TUBD1 KIF11 FHDC1 KLHL31 SYBU
SYTL4 LYRM7 MRPS18C JAKMIP2 L3MBTL1 GUF1 DDO WDR19 NPHP3 IMPA1 GLT8D2 PLA1A LINC02915 DEFB4A IBTK TNFRSF10A MCHR2 TMEM168 CALCRL SF3A1 EPB41L2 TRIM50 DHFR2 DEFB4B METTL6
C5orf24 ZNF331 CFAP44 SRSF10 SPMIP4 HSPA13 CHST11 RAPGEF6 TAF9 AGA ZFP37 CEP41 HACD4 NDUFS1 KIF20B SUMF2 LUZP4 WWC3 CPSF2 ZNF281 GLS2 RAB20 RCBTB1 SLC66A1LP ISM1
SI DCBLD2 GRAMD1B JRKL MLLT10 MS4A14 SUCLG1 PCDH7 SLC60A1 PARP3 NUDT6 USP44 PSG8 MMAA ATL1 KLHDC1 QSER1 SUZ12 MTDH ZNF615 ZNF350 ARHGEF33 SCAF11 VKORC1L1 WDR72
CHN2 SLF1 TMPO ICE1 FNIP2 TSEN34 UBR3 PPP1R12B PIGA ZNF263 LYPLA1 GBE1 URI1 ANKRD42 GNAI1 CDC14A MIS18BP1 SNIP1
